GO term: regulation of delayed rectifier potassium channel activity
Species: Mus musculus
Database: Gene Ontology annotations
Description: Any process that modulates the frequency, rate or extent of delayed rectifier potassium channel activity.
Identifier: GO:1902259
Parent terms: is a regulation of transmembrane transporter activity
Child terms with annotated genes: negative regulation of delayed rectifier potassium channel activity (8)
Aspect: biological process
Evidence codes: ISO sequence orthology; ISS sequence or structural similarity

Genes annotated directly (1):
- Vamp2 (vesicle-associated membrane protein 2): involved in, ISS; ISO

Further genes annotated to more specific terms (8):
- Ank3 (ankyrin 3, epithelial)
- Kcnab1 (potassium voltage-gated channel, shaker-related subfamily, beta member 1)
- Kcne1 (potassium voltage-gated channel, Isk-related subfamily, member 1)
- Kcne2 (potassium voltage-gated channel, Isk-related subfamily, gene 2)
- Kcne3 (potassium voltage-gated channel, Isk-related subfamily, gene 3)
- Kcnq1 (potassium voltage-gated channel, subfamily Q, member 1)
- Kcnrg (potassium channel regulator)
- Mtnr1b (melatonin receptor 1B)
